Gene list: periventricular stratum of PcPV
Species: Mus musculus (genes given as human orthologs)
Database: Harmonizome dataset Allen Brain Atlas Adult Mouse Brain Tissue Gene Expression Profiles
Set type: tissue
Association: gene-tissue associations by differential expression of gene across tissues
Measurement: gene expression by in situ hybridization

High expression (692):
IKZF4, GNRHR, HSD17B6, LARP7, ARHGAP19, NEURL3, ARHGAP30, IL4I1, RTP1, KRT32, SNAP47, UBAP2, ZNF773, RWDD3, AGXT2, GMNC, SPMAP1, PREPL, RNASEH2B, METTL27, BLOC1S5, HLF, KRT71, ODAD2, SQLE,
ATE1, TEKT4, ZBBX, SMAP2, CIB3, FAM120B, GYS2, CCDC174, COLGALT1, RLN3, RFX7, TNFSF13, USH2A, PKD2L2, PLEKHB2, ODAD3, GPKOW, CEP128, PNLIPRP1, SEPTIN3, CFAP100, CIB2, ADAMTS16, SLC51B, ARMCX1,
CCER1, FOXJ1, MORC3, CYTH2, EXOSC10, POC1B, PDCD1LG2, IP6K1, NTN3, CREBZF, OR2B11, KRIT1, ANG, HEXD, IL1B, GIMAP1-GIMAP5, FBXO25, ZNF91, TNNT2, VPS18, ERCC5, DNAH6, CASKIN1, B3GNT1, TMIGD1,
PARPBP, NAP1L3, OR52B4, VAPB, TMED6, AMTN, CTNNA3, DNAJC27, PADI4, DPY19L2, SMCO1, PTCHD1, TMEM126A, RPL27A, PRDM2, POLE, USP35, BIRC7, NRIP2, AIDA, OSBPL1A, GGNBP2, IFITM3, RNF152, CSTF2,
KIDINS220, CDKN3, GALNTL5, SPATA18, RUNX2, PHLPP2, NPAS1, TUBGCP3, TBCD, DUSP11, LOC81691, IDUA, CR1L, DKK4, DGKQ, PDE6C, KIZ, RHBDL2, KCNK7, TBKBP1, SERTAD3, ARMC3, UBE2J1, CD69, RAC3,
GABBR1, LEFTY2, DKK2, DCTN1, CRELD1, THAP4, ARHGEF15, PSMB4, FERMT3, PSMB11, COMTD1, MAPK8IP3, CMTM7, KIFC2, NSUN4, SRP72, EIF3I, ASL, CYC1, TH, PGPEP1L, SLITRK6, CDHR4, PDCL3, DNM2,
ZNF169, NAP1L5, FLYWCH1, NHLH2, KNTC1, GCH1, JAG1, UNC80, LTAP1, ADGRV1, PIERCE1, FEM1B, GZMK, AGO3, CYP2C18, SOX11, TRMT2B, NTN4, HLTF, HSPBP1, MRPL18, STX7, NEU4, CHST9, C4orf17,
NFKB1, MOCOS, NIPAL3, TPH1, HMCN1, MAP2K3, RCN2, AGO1, DGAT1, ARFGAP2, TAFA5, MTPAP, DECR2, PCED1B, CLNK, WWP2, SETDB2, ADH4, TMEM126B, CMA1, TRIP11, CDADC1, TRIM8, FZD9, DNAH5,
CKAP2, ASAH1, TAAR5, GPM6A, LRRC24, DOHH, ARID3B, CCSER1, TSR2, PPT2, TRAF3IP2, TMEM216, DNAI3, FARSB, SLC5A9, YARS2, CGA, JADE3, CCR8, CTBP1, LUC7L2, DOP1B, DDX50, MRPL4, ZNF879,
NKRF, GAP43, RPL13, ZFYVE16, TM4SF20, DNAJC17, ALG14, PPP1R3D, DPEP2, LSM10, CACNA2D2, LIMK1, RIMOC1, CD83, APCS, MROH1, B3GAT3, CDC23, VASH1, YES1, AS3MT, CTLA4, MEA1, AXDND1, NOTCH4,
OR10Q1, NOVA1, PCDHA1, SPIN4, RABL2A, CRB2, TRIM10, AKR1B1, NME5, SPAG8, YWHAQ, RAD23B, C1D, GSPT2, GTSE1, ACTL6A, SMARCA5, ZSCAN26, BLOC1S2, IQCB1, ASCC1, USHBP1, ARRDC3, CYSLTR2, SOCS3,
MAGEE1, SMG6, NADK, ARMC6, CREBRF, SUCO, RIIAD1, NFYA, PDXK, GRIN2D, FAM3C, ABCC4, PDIA4, ANKRD52, TK1, PNOC, LRAT, ITGA2B, CSNK1G3, KIAA0040, TSPAN10, ATP5MC3, COL11A2, NUDT11, CIAO2A,
BABAM1, SLC25A11, PTAFR, DRC3, EEF2KMT, GTF3A, TMTC4, PUM1, TTC34, NCOR2, TM4SF1, VDR, ANKRD44, HINT2, PCDHA3, ZNF286A, PSTPIP2, GPRC5C, RTL8B, USP9X, SRI, MRM3, TRIP6, ABCB10, FXR2,
ZNF592, CFAP141, OR5AR1, MTX2, VAMP2, BBS4, UGDH, SEC24D, PLA2G1B, ZNF616, OLIG1, CNTRL, STRA8, TCEAL6, DEPDC5, SLC35F2, AP3M1, UPK3B, CFAP97, KCND3, SMARCA1, HPRT1, CHMP6, KRT12, VAMP5,
LRATD2, NUDT17, AP1M2, CAPN7, FGGY, ZNF780A, KIF24, LAMP3, DOK7, CERT1, CEP43, HSPA5, PLOD1, GJB3, CALML5, YWHAG, BIRC2, HTR2C, LRRCC1, SLC6A7, CHCHD1, ERBB3, BPNT2, IDE, SDHC,
NPHS1, C20orf96, HCRTR2, KIF27, RFX6, CFAP20DC, FAM234B, SNX6, FANCL, DVL1, KRT76, DCAF11, GPALPP1, WDR77, ATL3, TMX2, ZNRF4, CEP112, MAP10, ATP6V0E2, EBPL, PRKX, HMX3, CARMIL3, INHBA,
MRPL33, PKD1L2, SNX29, RAD1, ARSK, ACTL7A, POLR2C, PDIA2, FAM149A, HDAC6, PAX3, PAWR, NT5C3B, NR2C2, MTNAP1, NMNAT2, AKAP8, PIGB, CAMSAP3, DNAJB13, ZFR2, ABCA13, ERI1, SLC29A3, SNRPD1,
CASTOR2, RALYL, MAU2, MST1, SKIC8, PPM1N, CHORDC1, ATP6V1G2, COL4A3, EEF1G, ZNF692, MEMO1, KDELR2, ATP13A1, PPTC7, STAU2, GATA2, RNF145, KRT36, RASSF10, NAGPA, ADAM32, UQCRQ, CREB3, PPM1A,
ACTL7B, HUWE1, C9orf85, HYOU1, BPIFB4, MAST2, NEXN, SNRNP48, PCDHGB7, SS18, RAG2, MDM4, PLAAT1, GKN1, NDUFS6, ATG5, SCP2D1, CAMTA1, SPATA31F1, POPDC2, STARD10, UCN, SLC39A13, LANCL3, ADCY7,
RCHY1, AGGF1, THOC5, GPR171, CTPS1, HDAC3, FAM117B, SCAF11, MAP3K19, TESMIN, CHRDL1, SHC3, PRPS1L1, E4F1, VPS52, AP3B1, MCRIP1, VWA3A, ZAN, OR3A3, CPSF1, EXOSC5, MINAR2, RAD23A, NDC1,
OR6N1, FRMD4A, ATP6V0C, CDH18, ATP5PD, RASL11A, SF3A3, CR2, GALNT6, RPL15, TMEM33, KCNG2, OR2V2, ZBTB4, EPHA8, TPPP3, CEBPG, TRIM63, PPP2R3A, BIRC6, LSS, COG5, FEZ2, ST8SIA3, STARD9,
DOK2, KLF2, MVK, APEH, GALR2, ABCC5, BDH2, TMEM39B, GLDN, ELAVL3, RPL6, HSPA9, NKTR, TUBGCP5, SLC25A18, GCFC2, EPHA1, MICU2, TMEM41B, IGHMBP2, GALNT7, RCSD1, EMP1, TMEM160, STX5,
PTCRA, OTOA, PDCD2, ANKRD13D, IDH1, PGRMC2, OVGP1, HDAC11, CDK5, AMBN, GBP6, UHMK1, ZFP57, RNF223, ELF1, BAP1, MAP1S, ZNF354B, MIS12, ALDOC, GNPTAB, LTBP3, HEATR1, THADA, HSPH1,
RBIS, OR11H6, REM1, MRPS7, SLF1, TTC27, MKRN1, NTAQ1, URM1, EMB, ITLN1, COX17, BCL10, CDHR2, CAPN6, DYTN, OGFOD2, DENR, XBP1, CLEC7A, RAB3A, INTS3, ATP13A5, TSLIG1, DNLZ,
TM7SF3, KLHDC10, STOX2, NOL10, ACACA, ZNF385A, GLT6D1, ANKRD23, ZSWIM8, PATZ1, RNF8, RBPMS2, DPYSL2, SEMA4D, MIX23, SPINDOC, SCAND1, ALDOB, FXYD3, SEPTIN12, CXCL2, MRPL1, WDR26, SNAPC1, ETV4,
NTSR2, RPGR, EFCC1, PLAU, NDUFB6, MECP2, FAM20B, SETX, MTRFR, CEMIP2, GPR151, MARCKSL1, PRDM9, RRM1, WIPF2, ATF7, USP40, NUDT2, BPNT1, GP1BB, RNFT2, PTPN14, OR2AG1, ARHGEF39, INSL6,
MASTL, ALKBH1, ARRB1, NALCN, DDX47, QRFPR, VWA8, PPARD, SPSB3, KANSL2, SNX5, ASPA, CHAT, PDAP1, MRPL13, UGT2A2, TTLL9, LMTK3, NDUFA9, SLC46A2, WDHD1, TEDDM1, SH3GL3, SPTSSB, ICE2,
BIN3, RAB11A, SEMA6C, OPALIN, CCT2, PLTP, PAIP2, TEX35, HDAC8, DRC1, POLB, AXIN2, INTS8, CRAT, CXXC4, ATPAF2, VKORC1L1

Low expression (679):
CCDC42, ADRA2A, ARPP19, AUNIP, TOMM40, ITGAL, TRH, BRMS1, STX19, PLA2G4D, TDRD3, CPLX4, ACTRT2, ZNF583, PDE6H, MYL1, WDR76, DOCK5, SF3B3, BRS3, LIPI, SH3BGRL, PRP4K, ITIH4, THRSP,
RAPGEF3, ANO9, MTHFD1L, KIF11, KNG1, IL17RD, LGR4, LYG1, S100A14, REM2, PSMD10, CXCR3, DDN, B4GALT2, RPL37, SF3B5, CNKSR2, CLEC6A, RFC2, SPTLC3, MLEC, TAP1, TPK1, XYLB, ZC3H12B,
GPR34, DIPK2A, C1orf35, QPCT, TRIM54, ZC3HC1, SAMD8, GPN2, ULK4, MALSU1, YOD1, SLC25A45, MTPN, CD4, CLIP1, SPATA19, GGT6, BCAS2, PPP1R14B, STARD6, GTF3C4, ROR2, NIFK, NPL, GUCA1B,
C5orf47, DVL2, IAPP, EDARADD, U2SURP, FUT1, THG1L, LRRC26, PLSCR1, ELOVL3, PSCA, C16orf86, GATA4, OAS3, OCM, METTL14, CORO1A, NLRX1, MST1R, TRPM8, VSX1, MINDY2, EIF2AK1, CLPSL2, DEPDC1,
TMEM88, PLXND1, GPR88, CD70, CYP4A11, SYNRG, PRSS22, LEFTY1, RUNDC1, PCK2, MARK2, ZNF770, PFN4, OR5I1, CCL13, C8orf33, TAC1, STARD8, RBM28, PRKAG3, GLP2R, FKBP14, SOX6, MFAP1, LOC646862,
OC90, FAIM, CCDC80, SSC4D, FAM219B, HPSE, DHX29, MIDN, ANKRD40, TNNT3, TUFM, PHF3, TIPE2, SLC26A4, ENPEP, PCDHGC5, GJA3, MS4A5, CCPG1, HSPB2, SH2D6, MYOC, IFNG, OCSTAMP, NOTCH2,
TBX4, ACER1, TGM1, SPMIP5, FETUB, DSE, PLEKHO2, GPATCH8, TAOK3, GEMIN8, ZMYND10, CD40LG, SATB2, TRIM55, TMA16, CYP4A22, GGH, PARP14, RASSF7, ACAP1, SOFU1, TAS2R4, SOX30, POLR3GL, PROCR,
PLA2G2C, SCMH1, BHLHA15, PLAG1, TMEM143, DIO3, TMEM234, VASN, SLC2A12, SLC7A6, KLC3, LOC728763, MANBAL, TMEM150B, H2BC10, TSPAN31, CDKN2AIP, KRT23, KIF12, MAPKAPK3, PLA2G10, CSF2RA, NXNL2, SPEM1, XKR7,
HP, TMCO5A, POF1B, DEPP1, CRY1, HOGA1, EYA2, ADGRA2, MAP3K1, FGD4, GABRA5, TBC1D22B, MZT1, NME1, ZSCAN10, COL14A1, SLK, DMP1, GAPDHS, HOXB5, INPP5B, CFAP96, DDX46, PTGR1, GATB,
ABCA6, ZNF469, FAM162B, RBM46, CFAP70, TREH, LRRC58, BLOC1S4, FAT4, CYP3A7, RADX, UCK2, GPR143, MUTYH, TSTD1, SNX7, NCOA2, CIZ1, INTS6L, JMJD4, ATF6, SPC24, SETD7, SERINC2, C12orf56,
USP15, PHF21A, SMYD1, CCDC154, FOSL2, LUM, SUGCT, PALS2, TPX2, SNRPB2, MTMR2, DIRAS2, TERB1, SNTA1, CFL1, ZNF35, POU2F3, TCAF2, ITPRIP, GANC, LPAR4, EHD2, ANGPTL2, TXLNA, KIF16B,
BABAM2, GCGR, RPGRIP1L, GYPC, ANKLE1, MIEN1, ANKAR, MARCHF10, THAP7, PPP3R1, PSKH1, TAF1C, ESRP1, SFTPA1, NMI, TUSC2, UBA7, ITGBL1, TBR1, FABP6, NOL8, LMCD1, IFNA4, GTF2F2, PLA2G5,
POLR2G, PEX10, DPP7, NEUROD2, RNF126, FMOD, TBPL1, BORCS8, SLC28A1, MEGF10, KPLCE, ABCD2, MAN2A2, GDI2, PLA2G2D, BRD2, SPATA21, TGFBR3, IL25, FBXL20, ST6GALNAC6, ASPG, INSM2, FAM107A, DCUN1D3,
RAB39A, SYCN, MRPL55, FAM124B, BRI3, RDH14, CCL21, ARID3A, TMT1B, TATDN1, XPOT, XKR4, CCR1, SMCR8, CAND1, C1RL, PTK2B, POC5, CSRP2, NDUFA2, PKD2, HLA-A, HOXC13, FMN1, POLD3,
NCKAP1L, WDR64, LCN12, SLC7A8, KPNA7, INO80C, LXN, SLC16A12, MRC2, BTG3, CCL20, GATA6, RMND5B, CCDC169-SOHLH2, SOST, NAA10, POFUT1, CCDC198, MFSD8, KIF2B, FBXL8, THBS2, IGF2BP3, ALPL, HEPH,
SLFNL1, AEBP1, SSMEM1, RPH3AL, TMEM218, NUDT9, SCN9A, ZBTB39, RASL12, WDR13, TPRKB, RIBC1, MYH4, CYP2U1, ZNF839, MUC13, DOCK11, MED22, CBY2, PPFIA2, BCL2L12, TBCK, CFAP53, HAS1, DNAAF6,
MYOF, CCR7, ZP1, MBTD1, IGF2BP2, ARHGEF17, OR4K1, TWF1, GMPR2, TMEM71, NSD1, TGM5, VPS37B, DUOXA2, JARID2, NIBAN1, ALKBH2, LSM4, ARHGAP15, CZIB, TLR6, SLC60A2, POLR3C, LPIN3, PPP1CA,
RNASE4, CA5B, DPP3, MRPL38, ZNF672, CCKBR, FAM216B, ZNF8, SIX1, NABP2, ESR2, NIPA2, CABP2, GRAP2, OPA3, PCP2, TXLNB, HYAL3, SLC26A6, ADRB2, BCL2L10, ADAMTS7, PROX2, NANP, ZNF780B,
INAVA, SLC25A16, THBS1, CAVIN3, CDCP1, SLC9A9, NANOS2, GARIN2, PACRGL, CBX2, ECM1, TMEM139, ATP1A1, THYN1, MAB21L4, CENPE, AMFR, POLR1B, PRSS36, CACNA1S, NCAN, KHDRBS1, PI16, UBE2B, HTR3B,
GPR183, FAM78A, C2CD3, LRRC71, TMUB1, CCDC12, COXFA4L3, RBM20, OTULINL, LARP4B, ZNF48, ADAMTS15, BBLN, TMEM26, OTUB2, GSAP, IFNGR2, OAS2, AP4S1, SEMA6B, TNFRSF1A, LCORL, PCDHB15, ALOX12, TM9SF2,
GPBAR1, CREM, TMEM132D, CELA1, USP46, MMP23B, VNN1, MYLK4, URB2, FBN1, ERC1, SULT2B1, DLGAP4, COL23A1, VMP1, ARHGEF18, FAM178B, RNFT1, IER5, ZNF691, ROMO1, DCAF15, MTERF1, SMO, ZNF711,
LALBA, BCL6B, ZNF322, ITIH2, TXK, MRPL52, ALOX12B, SACK1C, CD8A, CELA2A, SMIM3, TOP1, ATP2C2, RMDN3, WDR62, LCLAT1, CLVS2, GNAT3, EIF3A, BAX, FGF9, MGAT4B, PHF5A, STKLD1, CSTA,
VPS53, INSM1, ZDHHC16, BATF2, UBE2D2, RGS14, MTMR9, SSC5D, TMEM140, ASF1B, HSD3B2, PLA2G4B, SIGMAR1, MUCL3, OVOS2P, CPSF3, SERINC3, RSL24D1, SP6, LDLRAP1, PLA2G15, COPS8, FTSJ1, ZNF775, METTL23,
CD302, RAI2, ABCA8, OGG1, CDKAL1, KCNRG, HOXC10, TNNI3K, FOXR1, GDPGP1, ZNG1A, CPA2, GALK1, TMEM102, IL10RA, CTHRC1, CNDP2, GPT, LOC102723545, SLC36A3, IDO2, SLC39A4, DCPS, ADAD1, POU2AF2,
TMEM60, LDHC, AMBRA1, TAAR2, CSRNP1, CFAP298, LCN10, METTL13, CCDC8, RGR, TXNDC9, CMKLR1, CLDN4, THOP1, FLJ22184, TBX3, BDKRB2, YJU2B, SORBS2, CERS6, MTA2, LHX6, DNALI1, TIMM29, GPR39,
SLC4A10, WWC1, GLMP, FOXK1, ZCCHC24, CACTIN, HYCC2, LIMA1, MRPS17, NHEJ1, LOXL3, DMRT2, USH1C, SERPINE1, GIT1, DELE1, IFI44L, NAPA, CFAP184, TRIB1, PGD, DHRS9, GALNT18, SERPINA6, MPZL2,
OR4B1, CHD4, SUSD1, XPNPEP1, SLC7A14, ANKEF1, USP1, TMEM121B, RRM2, RUNX1T1, RRP36, ADAMTSL1, SLC6A2, LUC7L, TMCO4, ETV1, ADIPOR1, CCDC9B, HEATR3, NIBAN2, PFDN1, PATL1, ACKR4, ARFRP1, SPON2,
FBXO46, MPIG6B, ZC3H18, C19orf53
